sterol metabolic process
Xenopus tropicalis, Gene Ontology annotations

The chemical reactions and pathways involving sterols, steroids with one or more hydroxyl groups and a hydrocarbon side-chain in the molecule.

Identifier: GO:0016125
Synonyms: sterol metabolism
Parent terms: is a steroid metabolic process
Child terms with annotated genes: cholesterol metabolic process (50); sterol biosynthetic process (21); sterol catabolic process (7); zymosterol metabolic process (4)
Aspect: biological process
Evidence codes: IEA electronic annotation

Genes annotated directly: acts upstream of or within, IEA (4):
arv1, mvk, ebp, ebpl

Further genes annotated to more specific terms (51):
fdft1, insig1, pmvk, hsd17b7, LOC101730739, msmo1, cyp46a1.3, insig2, dhcr7, LOC116407844, cyp46a1.6, nsdhl, soat1, lbr, cyp27a1.3, sc5d, apoa1, mvd, apoe, cyp11a1, LOC101731070, cyp24a1, lcat, cyp46a1.2, LOC100497425,
LOC100497262, LOC100496967, cyp46a1, XB5992703, fdxr, cyp27c1, sqle, ch25h, lipe, dhcr24, il17d, tm7sf2, cyp46a1.4, cyp27a1, apof, hmgcr, apoa5, soat2, faxdc2, apoa4, LOC100498621, cetp, star, LOC116412463, cyp7a1,
lss
